Organism: Rattus norvegicus
Source: Gene Ontology annotations
Aspect: molecular function
Evidence codes: IDA direct assay; IEA electronic annotation; ISO sequence orthology

Genes annotated directly (1):
- Tgfbr3: enables, IDA PMID:8106553; IEA; ISO

GO term: transforming growth factor beta receptor activity, type III
Combining with transforming growth factor beta to initiate a change in cell activity; facilitates ligand binding to type I and type II TGF-beta receptors.
Identifier: GO:0070123
Synonyms: type III TGF-beta receptor activity; type III TGFbeta receptor activity; type III transforming growth factor beta receptor activity
Parent terms: is a transforming growth factor beta receptor activity
